microRNA set: potassium channel activator activity (GO:0099104)
Species: Homo sapiens
Database: miEAA, GO Annotations indirect mature

microRNAs (149):
- hsa-miR-451a
- hsa-miR-548bb-5p
- hsa-miR-548ar-5p
- hsa-miR-378h
- hsa-miR-3152-5p
- hsa-miR-623
- hsa-miR-4470
- hsa-miR-6503-3p
- hsa-miR-5011-5p
- hsa-miR-22-3p
- hsa-miR-548ap-5p
- hsa-miR-6728-5p
- hsa-miR-6836-3p
- hsa-miR-548at-3p
- hsa-miR-422a
- hsa-miR-637
- hsa-miR-5006-3p
- hsa-miR-99a-5p
- hsa-miR-6781-3p
- hsa-miR-365b-3p
- hsa-miR-4742-3p
- hsa-miR-340-5p
- hsa-miR-6764-3p
- hsa-miR-548h-5p
- hsa-miR-548y
- hsa-miR-19a-3p
- hsa-miR-2682-3p
- hsa-miR-548aq-5p
- hsa-miR-302b-3p
- hsa-miR-188-5p
- hsa-miR-6832-3p
- hsa-miR-548g-5p
- hsa-miR-5089-5p
- hsa-miR-548i
- hsa-miR-100-5p
- hsa-miR-193b-3p
- hsa-miR-378i
- hsa-miR-196b-5p
- hsa-miR-6824-3p
- hsa-miR-548ae-5p
- hsa-miR-548au-5p
- hsa-miR-767-5p
- hsa-miR-1228-3p
- hsa-miR-199a-3p
- hsa-miR-548ay-3p
- hsa-miR-4689
- hsa-miR-548ab
- hsa-miR-518c-5p
- hsa-miR-192-5p
- hsa-miR-378b
- hsa-miR-548n
- hsa-miR-4755-5p
- hsa-miR-450b-3p
- hsa-miR-500a-3p
- hsa-miR-4275
- hsa-miR-654-3p
- hsa-miR-3191-5p
- hsa-miR-330-5p
- hsa-miR-378e
- hsa-miR-3680-3p
- hsa-miR-625-3p
- hsa-miR-769-3p
- hsa-miR-302c-3p
- hsa-miR-521
- hsa-miR-302a-3p
- hsa-miR-129-5p
- hsa-miR-34a-5p
- hsa-miR-374b-5p
- hsa-miR-4774-3p
- hsa-miR-378a-3p
- hsa-miR-548f-5p
- hsa-miR-548ak
- hsa-miR-206
- hsa-miR-1290
- hsa-miR-6867-3p
- hsa-miR-942-5p
- hsa-miR-548d-3p
- hsa-miR-548as-5p
- hsa-miR-365a-3p
- hsa-miR-548z
- hsa-miR-494-3p
- hsa-miR-548x-5p
- hsa-miR-204-5p
- hsa-miR-185-5p
- hsa-miR-548b-5p
- hsa-miR-211-5p
- hsa-miR-125b-5p
- hsa-miR-302d-3p
- hsa-miR-450b-5p
- hsa-miR-548am-5p
- hsa-miR-496
- hsa-miR-4638-3p
- hsa-miR-185-3p
- hsa-miR-548a-5p
- hsa-miR-548j-5p
- hsa-miR-4714-3p
- hsa-miR-10b-5p
- hsa-miR-155-5p
- hsa-miR-548h-3p
- hsa-miR-6817-3p
- hsa-miR-548bb-3p
- hsa-miR-4757-3p
- hsa-miR-708-5p
- hsa-miR-6866-3p
- hsa-miR-4713-5p
- hsa-miR-190a-3p
- hsa-miR-326
- hsa-miR-378c
- hsa-miR-559
- hsa-miR-378f
- hsa-miR-149-3p
- hsa-miR-548c-5p
- hsa-miR-361-3p
- hsa-miR-138-5p
- hsa-miR-382-3p
- hsa-miR-192-3p
- hsa-miR-548ad-5p
- hsa-miR-329-3p
- hsa-miR-409-3p
- hsa-miR-362-3p
- hsa-miR-6885-3p
- hsa-miR-5003-3p
- hsa-miR-184
- hsa-miR-542-3p
- hsa-miR-6873-3p
- hsa-miR-26b-5p
- hsa-miR-548o-5p
- hsa-miR-126-3p
- hsa-miR-6786-3p
- hsa-miR-133b
- hsa-miR-125a-5p
- hsa-miR-557
- hsa-miR-548ay-5p
- hsa-miR-548w
- hsa-miR-378d
- hsa-miR-143-3p
- hsa-miR-6793-3p
- hsa-miR-6513-5p
- hsa-miR-548ac
- hsa-miR-7110-3p
- hsa-miR-629-3p
- hsa-miR-27a-5p
- hsa-miR-105-5p
- hsa-miR-5197-5p
- hsa-miR-507
- hsa-miR-548aj-5p
- hsa-miR-495-3p
- hsa-miR-8485
- hsa-miR-548d-5p
